Organism: Homo sapiens
Source: Harmonizome dataset GWAS Catalog SNP-Phenotype Associations
Set type: phenotype
Association: gene-phenotype associations by manual GWAS curation
Measurement: genetic association by data aggregation from genome-wide association and other genetic association studies

Genes (12):
- ARL15 (ARF like GTPase 15)
- UTP20 (UTP20 small subunit processome component)
- LINGO2 (leucine rich repeat and Ig domain containing 2)
- DAB1 (DAB adaptor protein 1)
- AKAP19 (A-kinase anchoring protein 19)
- FAM81A (family with sequence similarity 81 member A)
- LSAMP (limbic system associated membrane protein)
- NCAM2 (neural cell adhesion molecule 2)
- SLC6A9 (solute carrier family 6 member 9)
- ADAM17 (ADAM metallopeptidase domain 17)
- LARGE1 (LARGE xylosyl- and glucuronyltransferase 1)
- ZNF407 (zinc finger protein 407)

Gene list: Alcohol dependence (age at onset)
Link: https://www.ebi.ac.uk/gwas/search?query=Alcohol dependence (age at onset)
